# mRNA transport

Organism: Canis lupus familiaris
Source: Gene Ontology annotations
Aspect: biological process
Evidence codes: IBA biological aspect of ancestor; IEA electronic annotation

The directed movement of mRNA, messenger ribonucleic acid, into, out of or within a cell, or between cells, by means of some agent such as a transporter or pore.

Genes annotated directly (4):
- SLBP (stem-loop histone mRNA binding protein): involved in, IBA; IEA
- SLBP2 (uncharacterized LOC474694): involved in, IBA; IEA
- HNRNPA2B1 (heterogeneous nuclear ribonucleoprotein A2/B1): involved in, IBA; IEA
- PEG10 (paternally expressed 10): involved in, IBA

Genes annotated directly: involved in, IEA (12):
QKI, ZFP36L1, NUP35, LOC609753, FMR1, FXR1, NUTF2, LOC492024, LOC119868495, FXR2, ZFP36, NXF1

Further genes annotated to more specific terms (51):
- A0A8I3MJX0
- A0A8I3N669
- A0A8I3PC57
- A0A8I3PLD1
- A0A8I3Q3D9
- A0A8I3Q5X1
- A0A8I3S5C9
- ALKBH5 (alkB homolog 5, RNA demethylase)
- ALYREF (Aly/REF export factor)
- C12orf50
- CHTOP (chromatin target of PRMT1)
- DDX25 (DEAD-box helicase 25)
- DDX39A (DExD-box helicase 39A)
- DDX39B (DExD-box helicase 39B)
- EIF4A3 (eukaryotic translation initiation factor 4A3)
- ENY2 (ENY2 transcription and export complex 2 subunit)
- FYTTD1 (forty-two-three domain containing 1)
- GLE1 (GLE1 RNA export mediator)
- IWS1 (interacts with SUPT6H, CTD assembly factor 1)
- LOC100688271 (transcription and mRNA export factor ENY2-like)
- LOC102153616 (NACHT, LRR and PYD domains-containing protein 1b allele 5-like)
- LOC119867725 (GTP-binding nuclear protein Ran-like)
- MCM3AP (minichromosome maintenance complex component 3 associated protein)
- NCBP1 (nuclear cap binding protein subunit 1)
- NCBP2L (nuclear cap binding protein subunit 2 like)
- NCBP3 (nuclear cap binding subunit 3)
- NUP107 (nucleoporin 107)
- NUP133 (nucleoporin 133)
- NUP160 (nucleoporin 160)
- NUP214 (nucleoporin 214)
- NUP85 (nucleoporin 85)
- NUP88 (nucleoporin 88)
- NUP93 (nucleoporin 93)
- NXT2 (nuclear transport factor 2 like export factor 2)
- PCID2 (PCI domain containing 2)
- POLDIP3 (DNA polymerase delta interacting protein 3)
- RAN (RAN, member RAS oncogene family)
- RBM15B (RNA binding motif protein 15B)
- RBM8A (RNA binding motif protein 8A)
- SARNP (SAP domain containing ribonucleoprotein)
- SEM1 (SEM1 26S proteasome subunit)
- SRSF3 (serine and arginine rich splicing factor 3)
- THOC1 (THO complex subunit 1)
- THOC2 (THO complex subunit 2)
- THOC3 (THO complex subunit 3)
- THOC5 (THO complex subunit 5)
- THOC6 (THO complex subunit 6)
- THOC7 (THO complex subunit 7)
- TPR (translocated promoter region, nuclear basket protein)
- XPO1 (exportin 1)
- ZC3H11A (zinc finger CCCH-type containing 11A)

Identifier: GO:0051028
Parent terms: is a RNA transport
Child terms with annotated genes: mRNA export from nucleus (55)
